Organism: Homo sapiens
Source: Gene Ontology annotations
Aspect: molecular function
Evidence codes: IBA biological aspect of ancestor; IDA direct assay; IEA electronic annotation; IMP mutant phenotype

Genes annotated directly (1):
- OPRK1: enables, IMP PMID:7624359; IDA PMID:8755601; IEA; IBA

GO term: dynorphin receptor activity
Combining with a dynorphin peptide, and transmitting the signal across the membrane by activating an associated G-protein. Dynorphin is any opioid peptide that is generated by cleavage of the precursor protein prodynorphin.
Identifier: GO:0038048
Parent terms: is a G protein-coupled opioid receptor activity; is a G protein-coupled peptide receptor activity
